Organism: Drosophila melanogaster
Source: Alliance of Genome Resources disease annotations
Evidence codes: IEA electronic annotation

Associated genes (1):
- ldd (lipid droplet defective): implicated via orthology, IEA based on ABCA4 (Hsa)

Disease: age related macular degeneration 2
An age related macular degeneration conferred by variation in the ABCA4 gene on chromosome 1p22.
Identifier: DOID:0110015
Synonyms: age related maculopathy 2; ARMD2
Parent terms: is a age related macular degeneration
